GO term: positive regulation of chemokine (C-X-C motif) ligand 2 production
Species: Canis lupus familiaris
Database: Gene Ontology annotations
Description: Any process that activates or increases the frequency, rate or extent of chemokine (C-X-C motif) ligand 2 production.
Identifier: GO:2000343
Synonyms: positive regulation of CCL2 secretion; positive regulation of CXCL2 production; positive regulation of MIP-2 production; positive regulation of MIP2 production; positive regulation of SCYB2 production
Parent terms: is a positive regulation of chemokine production; is a regulation of chemokine (C-X-C motif) ligand 2 production
Regulates: positively regulates chemokine (C-X-C motif) ligand 2 production
Aspect: biological process
Evidence codes: IEA electronic annotation

Genes annotated directly: involved in, IEA (6):
HMGB1, TLR4, TIRAP, TGFB1, MIF, TNF
